Yy1 (YY1 transcription factor) (part 2 of 4)
Mus musculus, TFLink, small- and large-scale evidence

Targets, continued:
Cdc25a, Spata31d1b, Pkn3, Tmem205, Nptx2, Trappc5, Kcnc3, Slc9d1, Psmg2, Mterf4, Pde5a, Adamts15, Dnaaf3, Fkbp2, Sec11c, Crtap, Phldb3, Shld1, Golph3l, Immt, Ccdc112, Depdc1a, Rhof, Prkca, Lsmem1,
Wdr27, Marchf3, Zfp719, Ccna2, Kmt2a, Znfx1, Gm20715, Stk35, Pdlim2, Gmip, Rsph1, Zbp1, Abcg8, Efhc1, Foxj1, Ca2, Ebf2, Phf6, Tcp1, Zbtb48, Usf2, Mtnr1a, Arxes1, Mlph, Phrf1,
Agtr1a, Rassf2, Slc45a4, Lpin1, Prrg2, Rnf103, Ggnbp2, Mynn, Nxpe3, Rpp25l, Slbp, Usp46, Pla2g5, Cwc15, E2f7, Gatm, Rasl10a, Edn3, Parp3, Setdb2, Ptk7, Serinc4, Clock, Rem2, Tet2,
Gsg1l, Map1b, Zfp324, Ggct, Pdap1, Krt7, Ankrd60, Letm1, Rhox10, Map4k4, Sgcd, Rgs11, Plaat3, Tardbp, Pigf, Ift70a1, Gnpnat1, Ndufa6, Ndufaf7, Cul9, Dennd1b, Zfp184, Slc2a10, Dnajb12, Shroom3,
Kcnip1, Prmt9, Tmem39b, Rps6kb1, Sri, Dnah2, Snx18, Iqck, Lvrn, Nbeal2, Kpnb1, Nscme3l, Gorasp2, AU041133, Yrdc, Dhrs1, Kptn, Bmper, Smtnl2, Atxn10, Siva1, Fmc1, 2410137M14Rik, Mrpl12, Jam2,
Htatsf1, Rusc2, Adra2b, Med19, Fam204a, Uspl1, Otud7b, Tmem179, Mlycd, Mkrn3, Dnajc22, Vamp2, Cox6b2, H2-Q4, Amotl1, Socs3, Nek6, Slc25a14, Mtcl2, Fnta, Specc1l, Mtf2, Sox17, G2e3, Pclaf,
Nsun6, 2200002D01Rik, Smad1, Hspb6, Ptges3l, Rccd1, Fbxl16, Npepl1, Fastkd3, Xkr7, Rab12, H4c1, Use1, Ankrd17, Morn4, Guf1, Nfil3, Dnah6, Gprasp2, Fcho1, Dscc1, Ufsp2, Cdc27, Meiosin, Edf1,
Hook2, Wscd1, Cdhr4, Depdc1b, Camk2b, Cfap251, Ofd1, Pramel12, Cul7, Pyurf, Zfp663, Prdx1, Rnf130, Mrpl28, Ndufb2, Deaf1, Mtnap1, Ap2a2, Daglb, Nfkbil1, Nr2c1, Ppp2r2b, Sfpq, Eif3h, Atp5f1c,
Eps8l2, Hscb, Samd13, Traf3ip2, Scn10a, Lims1, Baz1a, Rdh11, Srd5a1, Srp9, Lig3, Oaf, Dpep3, Usp33, Ppa2, Nptn, Trappc11, Slc35f5, Mtmr12, Saal1, Cdh4, Aaas, 2310022A10Rik, Ptrhd1, Penk,
Itgad, Rsph9, Ube3c, Map1a, Trappc2, Dut, Chmp5, Mtg1, Usp9x, Atp2a3, Tpm1, Calr4, Tmprss13, Edem2, Zbtb42, Nuak2, Atp8b5, Sorl1, Fancd2, Hlx, Rapgef4, Mthfs, Mrps25, Dbnl, Vps35,
Igsf9b, Scaf11, Bche, Mettl14, Casp14, Hvcn1, Arhgap12, Pip5k1a, Fam222b, Tor1b, Tuba1b, Commd1, Ank, Borcs5, Ldb1, Asxl3, Caskin2, Elobl, Adam12, Bcl3, Zfp180, 1700019A02Rik, Lmod1, Tfcp2l1, Slc30a5,
Gucy1a2, Ddx54, Rabggta, Mfap5, Tektl1, Pcnp, Acvr2a, Timm21, Prkx, Pam, Tmem163, Slain2, Acbd6, Trim14, Zfp592, Ubac2, Ppp6r1, Plekhm3, Npl, Ndufb6, Cacng3, Orc6, Snrnp25, Dsg2, Ccnt2,
Slc9c1, Toe1, Tlr6, Cela2a, Spred1, Slc52a2, Mtor, Zfp595, Atxn2, Mrpl3, Nusap1, Dnajc5b, Rbm22, Znrf2, Cln3, Samd12, Pold2, Trappc1, Usp49, Atp5pd, Lypla1, Lyar, Ca7, Ccdc127, Spaca6,
Dcbld2, Tpt1, Stx8, Akr7a5, Tnfaip8l2, Uty, Dnai4, Cep112, Ubash3a, Acp2, Cdc123, Gstm6, Hoxd1, Dock10, Kitl, Trim35, Vil1, Cox19, Dcxr, H2bw2, Zfp696, Cd40, Wnt11, Mapk8ip1, Kit,
Atp5f1a, Stk38, Dll1, Rtkn, Acsf3, Stambp, Sac3d1, Ndufv2, Cimip5, Kcnq4, Crhr1, Fgd5, Prkcq, Rbms2, Eif1ax, Cfap65, Lage3, Dmxl1, Alg6, Cdk13, Senp2, Chfr, Rftn1, Ttc1, Chchd2l2,
Nudt17, Scube1, Dnajb13, Proser2, Gm5617, Ppig, Nipal3, Krt87, Rab31, Ptprr, Gdf9, Zfp777, Fam89a, Gm16181, Prpf4b, Lrrc46, Thada, Mapkbp1, Ethe1, Chrm3, Ptcd2, Slc48a1, Diaph1, Asl, Pea15a,
Lmnb2, Hspbap1, Donson, Rabggtb, Kcnq3, Zfp936, Wrn, Zfp455, Camkk2, Hint3, Slc35a3, Bysl, Atg4d, Stx17, Slamf6, Aff4, Ahcyl1, Cdhr1, Gm10153, Ift57, Galnt2, Ube2l6, Haspin, Cox18, Slc25a11,
Stard5, Oprl1, Babam2, Dhx30, B4galt1, Msh6, Fbxo31, Prdm16, Mettl18, Tdh, BC106179, Serpinb1a, Stag2, Chchd7, Slc4a2, Prelid2, Gfra3, Zbtb18, Serpinb6b, Cebpz, Tigd5, Prorp, Gm20431, Anapc15, Tti1,
Mettl25b, Lrrtm3, 1810024B03Rik, A930033H14Rik, Rragb, Adprm, Pde4dip, Stk38l, Garre1, Mlxip, Sec23b, Gcgr, Spsb1, Ccdc15, Ercc4, Armh4, Ucp1, Bax, Mtmr6, Gm14190, Scnm1, Mkrn2, Syt5, Oscar, Krt74,
Wdpcp, Plagl1, Zfr, Dnajc28, Ddx19b, Jhy, Ube2c, H1f0, Smim10l2a, Lin7a, Lmnb1, Trmt1, Mcl1, Fam193b, Pxn, Mrpl44, Spi1, Cibar1, Rnd2, Rlim, Necap2, Cab39, Wscd2, Mtrex, Cwc27,
Nexn, Aldh1l2, Jmjd7, Gfm1, Srd5a3, Tmed1, Mkln1, P2rx2, Depdc5, Rassf10, Aldh1l1, Dus1l, Myc, Dcps, Krit1, Slc39a10, Cops2, Pheta1, Rnase12, Gphn, Asic3, Erg28, Zfp316, Snai1, Mthfd1,
Rpn2, Eif6, Ube2j1, Tmub1, Tprn, Pear1, Brca2, Chst13, Ppp1r8, Meikin, Zfp90, Nup37, Cerkl, Robo2, Clic3, Arcn1, Sntg2, Wdr18, Cacna2d2, Ino80e, Trpc4, Dusp10, Ptpn6, Gas2, Zfp120,
Satb1, Rnf24, Gimap6, Parvg, Luc7l3, Glb1l, Ssna1, Trmt2b, H2bc18, Ttc6, St8sia4, Ints2, Cyld, Arhgap10, Otulinl, Plaat1, Rmdn3, Tha1, Dock4, Lmln, 2610042L04Rik, Lpar3, Ecpas, Pagr1b, Ociad1,
Als2, Igfbp4, Zic4, Dcaf11, Zfp788, Tmem175, Gm10401, Srrm4, Eif4a2, Ppp4c, Fbxl4, Rbm17, Ppp5c, Alg8, Tarbp2, Insig1, Hic2, Coil, Tmem8b, Fam43a, Epm2aip1, Amelx, Nav3, Pnisr, Slc25a13,
Glis2, Sema4f, Tbc1d13, Mrps26, Hsf2bp, Plin5, Eno1, Mocs2, Cbx2, Grm3, Nsrp1, Cenpm, Dusp3, Wipf1, Drd4, Ints5, Efna1, Osbpl5, Dlg5, Sart1, Rnd1, Upf3a, Rtn4rl1, Pdk4, B3gnt9,
Rcan3, Bud23, Pbk, Smg6, Mtch2, Top2b, Acy3, Rnpep, Arsa, C1rb, Mdfic, Tti2, Ccdc9, Cib2, Hadha, Slc13a3, Haus4, Rbm4, Ggnbp1, Dmbx1, Mrrf, Rbm5, Mgat4e, Arf6, Fam181b,
Mitd1, Hipk4, Usp26, Slc4a4, Exoc1, Tmem263, Kifap3, Sesn3, Mfsd8, Trappc9, Plpbp, Calr3, Washc5, Sbds, Bcl2l11, Ufsp1, Sptan1, Srms, Kmt5c, Prdm15, Msantd3, Palld, Heatr5b, Lss, 6430550D23Rik,
Acadsb, Mff, Nipa2, Bbs2, Entrep3, Sbspon, Col7a1, Slc6a6, Exosc2, Nr0b1, Ptpn22, Efcab9, Nxpe5, Fbxl14, Rfc1, Proser3, Bnip1, Cdc37, Ezh2, Snx1, Scx, Cyb561d2, Naprt, Maml1, Aldh16a1,
Myl12b, Garin5a, Skida1, Nt5c1a, Apoc1, Pnrc2, Plxdc2, Nop56, Nrg4, Teddm2, Mindy4, Jmjd6, Tecpr2, Nol10, Mlh1, Vps53, Nhlrc1, Zp3, Unc5d, Nr2e3, Raver2, Rras2, Aktip, Hapln3, Iqcb1,
Cdc73, Cactin, Wnk1, Ltn1, Tada3, Por, Spag4, Aig1, Cacnb4, Tmed6, Yy1, Sybu, Ube2ql1, Kiaa1522, Mfsd11, Rab22a, Ncbp2, Setd5, Ptpn18, Sirt4, Dpm3, Dynll2, Coxfa4l2, Usp13, Mta3,
Atf2, Dtx4, Arhgap6, Zc3hav1l, Vps37d, Get3, A830005F24Rik, Cald1, Mid1, Dnajc8, Eed, Setd3, Rala, C8b, Atp5mf, Ldhd, Ush1c, Xkr5, Rab13, Ier5, Ncaph2, Txnip, Plek2, Paqr4, Zfyve1,
Per3, Phc2, Frat2, Las1l, Etfb, Syt15, Msi2, Rpl7l1, Spaca7b, Vps36, Prpf40a, Hspb7, Ptchd1, Slc4a1ap, Pon3, Gm10775, Ca13, Epha1, Zfp623, Synm, Sik2, Myocd, Tshr, Alyref2, Pbx3,
Dym, Creld2, Pnck, Lingo1, Plekhf1, Tnfrsf12a, Gm28042, Psd3, Gad2, Ccdc159, Zc3h8, Abcb7, Tmem69, Lca5, Lsm3, Nrn1l, Slc39a3, Speg, Traj53, Clic1, Prss32, Rab40c, Vps72, Tmem192, Lpl,
Kcnn4, Prpf18, Ttc33, Borcs8, Asnsd1, Cks1brt, Rnf215, Prps1l3, Necab2, Kpna4, Ndufv3, Ciart, Stk11ip, Gm26566, Dcaf12l1, Izumo2, Atp6v1d, Nucks1, Ugt8a, Camkmt, Tspan5, Etaa1, Hmmr, 1700128F08Rik, Ass1,
Nynrin, Srcin1, Fn1, Hnrnpll, Fam149b, Hmox2, Bnc2, Fhad1, Sdf2, Ankrd39, Zfp318, Ggt7, Epb41l1, Ak4, Paxx, Emc4, Kcnt2, Tceal8, Ccdc90b, Fbxl13, Arf2, Rpl18, Gramd1a, Mrps30, Trpm3,
Zbtb44, Ripor3, Ppp1r2, E2f2, Ypel1, Calb1, Csrp1, Iars1, Hspa9, Crbn, Clec4a1, Ldlrad4, Art5, Hspbp1, Bcap29, Slc19a2, Ppp4r3a, Mettl2, Asgr1, Slfn3, N4bp2l1, Nhsl2, Polr2h, Cenpq, Ly9,
Kmt5a, Ppp2r1a, Plekhh1, Slc35b1, Tmem60, Cacnb3, Naglu, Ccdc73, Rps18, Madd, Zfp472, Cby1, Ccdc13, Cpt1a, Fndc7, Rdh13, Nudcd2, Atrn, Acap1, Amer3, Tmeff1, Fimp1, Spindoc, Slc5a8, Zc3h13,
Commd5, Ppp2r5a, Anks1b, Nde1, Mgat5b, Mapk1ip1, Atxn7l2, Agfg2, Aida, Mtnd2, Tmem138, Itpa, Glra1, Dcdc2b, Pdzk1ip1, Fchsd2, Gdap1, Prex1, H2az1, Aifm1, Dnajc1, Amn1, Hif1a, Lacc1, Krt81,
Igtp, Cox5b-ps, Xrn1, Pde10a, Psmg1, Ttc28, Slfn5, Atxn1, Orai2, Pdcd1, Tsc22d3, Map3k1, Col26a1, Yipf2, Atmin, Sowahc, Utp23, Sumo2, Cyfip1, Gm49342, Tmem177, Slc40a1, Rfc3, Tspan2, Sfxn2,
Npff, Ublcp1, Aldh5a1, Agfg1, Lrrc75a, Fndc11, Klhl5, Pura, Umodl1, Mettl24, Nfatc2, Pcgf2, Hyls1, Def6, Wdcp, Ulk1, Uqcrb, Tex12, Accsl, Btn2a2, Ndc80, Pex5l, Lamtor2, Zfp1007, Sec11a,
Pate14, Mis12, Syce3, Rpl6, H3c2, Med17, Jpt2, Spag1, Selenos, Sptssa, Grik3, Ephb4, Gpcpd1, Ccdc14, Zcchc24, Pkn2, St6galnac3, Gm20532, Mycbp2, Tpcn2, Nanos1, Glipr1, Plekhg3, Ugdh, Inpp4b,
Impa1, Polr2e, Macrod1, Hid1, Gtf3a, Bag5, Impa2, Tcp11l2, Zfp493, Hpca, Gm27021, Hs2st1, Fam151b, Hdac8, Rps23, Asb16, Efl1, Slc35b4, Ppcs, Trmo, Supt20, Mtap, Itch, Osbp, Efhd2,
1110004F10Rik, Gm37240, Ifnb1, Esd, Atp6v0d1, Bglap3, Poldip3, Gls2, Ap2a1, Dap3, Gns, Tmco1, Zzef1, Phactr4, Ptp4a2, Snx10, Pgap6, Abhd10, Galns, Med16, Prkab1, Gpbp1, Brd7, Tmem229b, Kif18a,
Stxbp6, Pld1, Sirt6, Gnai2, Llgl2, Rnf151, Eri2, Shb, Taf7, Btg3, Map1lc3a, Kif9, Hdac10, P4htm, Shox2, Tiparp, Pi4k2b, Chst3, Arl15, Eif2b2, Fign, Upp2, Rnmt, Hk1, Ptpra,
Tmtc3, Dok6, Unc5cl, Ubqln1, Ly6g5c, Zfp511, Prkag1, Cenpb, Mrps18c, Zcchc4, Plekhm2, Ano10, Mrpl55, Hspa1l, Pcnt, Fut9, Rbbp7, Kcnk12, Inava, Ssbp3, Cep57, Mcoln1, Snrpe, Igf2bp1, Nlgn2,
Inka1, Med18, Ngrn, Ankrd44, St7l, Crip1, Galc, Hoxc6, Syt13, Cd55, Tap1, Tm2d3, Lrrc4c, Vasp, Adamts1, Blmh, Vipas39, Col1a1, Mrpl20, Nxf1, Harbi1, Fermt3, Optc, Krabd3, Fbxo9,
Pitpnc1, Trim39, Cpt1c, Ccdc40, Ptgfrn, Vwa8, Pltp, Arl10, Zdhhc12, Pcdh19, A730071L15Rik, Aasdhppt, Izumo1, Ndufb4, Hsf5, Il17d, Ramp1, Shprh, Vps13d, Fam171a2, Tmem179b, Gpx2, Cytip, Glp2r, Otud7a,
Erc2, Mgme1, Fbxo15, Ly75, Slc29a2, Pcbp1, Serac1, Stc2, Entpd1, Aph1a, Capn15, Anp32a, Rabgef1, Abhd11, Lrrc41, Acrbp, Smim14, Tpp2, Pgbd1, Snapc1, Poglut2, Cops7a, Zfp64, Dysf, Dnali1,
Spr, Kcna2, Flvcr1, Cln6, Nr4a1, D1Pas1, Hacd4, Nek5, Ift20, Camk2d, Abtb3, Gnaq, Hbp1, Fam13a, Usp38, Gm26938, Ptger4, Diablo, Ankrd22, Cthrc1, Trpm2, Mapk8ip2, Ggt5, Smpd3, Hcfc1r1,
Rpl10, Gm2237, Elp5, Faim, Zfp598, Mlf2, Necap1, Git2, Rufy3, Zfp608, Cenpe, Ccdc28b, Pmm1, Ripor2, Pwp1, Mia3, Nipsnap1, Ago1, Igbp1, Rpp25, Rpap1, Pramel13, Zxdc, Dnajc11, Sec16b,
Mplkip, Fcmr, Tle6, Gtf2h2, Rnf25, Rbm12, Ep400, Tzmp1, Gzf1, Atf6b, Rchy1, Jpt1, Nphp1, Rnf138, Magohb, Sms, Gprc5c, Sgta, Ctnnbip1, Nova1, Ago4, Spart, Grk6, Meig1, Csrnp2,
Pnn, Ptprd, Ung, Zfp114, Acaa2, Tespa1, Med13l, Cecr2, Lyrm1, Zkscan2, Slc30a1, Fbxw9, Pik3cb, Prrt1b, Taf4b, Sgcb, Fbxl15, Slc25a19, Fam32a, Smarcb1, Dock9, Zfhx4, Zfp281, Atp6v0a2, Ercc6l2,
Hat1, Tmem25, Pnpla7, Dsel, Gm10719, Sulf2, Ptges, Pih1d1, Msln, Ca6, Hcn3, Cldn12, Cep83, Spp1, Phip, Zfp235, Blvra, Scaf4, Rgs17, Ccdc39, Hps6, Septin8, Cchcr1, Galnt14, Jak2,
Tmem131, Ago2, Tubb6, Ighv8-2, Ssbp1, Entpd5, Hnrnpul1, Afg1l, Vps28, Glrx3, Bud31, Ptpn20, Pno1, Usp16, Mocos, Dnajc2, Hilpda, Tmem42, Cers1, Zfp143, Gm20517, Zic3, Selplg, Med11, Gstt2,
Fads2, Hltf, Rsu1, Esf1, Akain1, Lrrc8d, Wdr38, Extl3, Inhbe, Pex1, Ppp1r37, Slc44a1, Zfp385a, Ciz1, Krtap4-24, Dvl1, Ccdc138, Trak1, Mark1, Cstad, Akip1, Klhdc4, Ctsw, Scamp4, Nes,
Agtpbp1, Sox30, Amfr, Tcf25, Ppil1, Mrgprd, Adam17, Acaa1a, Snca, P3h1, D430041D05Rik, Ddx39b, Syngr1, Ddx55, Fstl4, Mrps2, Rbm41, Phf21b, Tmcc1, Jade1, Srp19, Zfp593, Nolc1, Exoc7, Pan2,
Abl1, Cebpzos, Upk1b, Cnot2, Mrps18a, Dbt, Pax2, Fahd2a, Pdgfrl, Dnmt3l, Osbpl10, Socs5, Pcdhgb7, Ift38, Tgif1, Crabp1, Ift54, C1galt1, Zfp758, Apold1, Naa60, Cebpd, Abca15, Cox7a2, Tsc22d4,
Ssr2, Fam3c, Lmtk3, Ccdc157, Nr2f6, Gnptab, Lyset, Angel1, Cpne1, Kdm5c, Slc26a11, Sgpp1, Lrba, Zbtb1, Rabgap1l, Uchl4, Manea, Tmppe, Hdac5, Alad, Ca10, Utp25, Ap4e1, Zfp119b, Dynlrb1,
Lhx9, Cstf1, Kcnq2, Cacna2d1, Ermardl1, Noxo1, Atad5, Rdm1, Adgrg5, Atp6ap1, Cbx7, Tmem39a, Hsd17b14, Itgb7, Igf2r, Camkv, Anxa8, S100a6, Pds5a, Akap9, Pon2, Plxna1, Bex1, Sars2, Nme5,
Sapcd2, Adam18, Pdk2, Ube2q2, Cdr2, Ankrd61, Polr2g, Mrpl47, Sc5d, Acvr1, Ttc27, Cnih3, Nagpa, Cnot11, Cmss1, Pja1, Psme1, Tbx21, Sirt7, Ntsr2, Rnf141, Trappc13, Fam98b, Man2b2, Snai3,
Trim52, Mypop, Ddit4, Serpine1, Pde12, Gm10715, Pbx2, Draxin, Aak1, Rrs1, Acot12, Fkbp15, Ccdc121, Lypd1, Parp16, A130057D12Rik, Stmn1, Pvr, Dmac1, Tpcn1, Mef2c, 1810062G17Rik, Gm867, Heatr3, Cnpy3,
Rpe, Ubr7, Erfe, Mxd4, Lrr1, Emilin3, Cpxm2, Spg7, Gins2, Glrx2, Sbno1, Noc4l, Hipk2, Tpbg, Adam33, Qrich2, Oprd1, Psmc3ip, Ggt6, L3mbtl1, Snap29, Brf2, Ppp1ca, Rab5b, Trpm5,
Mmp14, 2700049A03Rik, Psmb7, Zfp536, Khdrbs3, Ephb6, Slc17a6, Fkrp, Ddb2, Pcdha3, Hexim2, Pus10, Fbxo28, Pkn1, Scp2, Ralgapa2, Tph2, Tusc2, Samd1, Ntng2, Acadvl, Slc39a6, Stac3, Tmem229a, Smdt1,
Trip13, Kctd2, Rgs12, Utp14b, Dnah9, Zfp747l1, Pomt1, Plin3, Lpcat1, Ccdc62, Fchsd1, Prune1, Pigu, Flna, Comp, Lrp5, Tkt, Lrfn3, Fam221b, Alms1, Ubl5, Tubb4a, Edc3, Cfap126, Acox1,
Ndufaf2, Slc31a2, Pou4f1, Vwa3a, 1810010H24Rik, Adar, Cd46, Ppib, Zgrf1, Gng14, Rac2, Tcp11l1, Baiap2, Col4a5, Smc2, Pnpla8, Lpin2, Atf7, Syk, Kcnh3, Mal, Cttnbp2nl, Ampd2, Gon4l, Camk2g,
Naga, Mlx, Acad9, Tgfbi, Faf2, Mtnd4l, Pex5, Abcc5, Acot7, Tmed10, Mcu, Fkbpl, Cfap74, Myo18a, Tm9sf1, Ormdl1, Acbd3, Oard1, Wdr11, Kmt5b, Fam20b, Hspa4l, Fundc1, Rbm8a, Akap12,
Flot2, Rxra, Igsf10, Slit2, Lrig1, Polk, Spop, Kin, Chpf2, Slc25a33, Prxl2a, Scnn1a, Agrn, Rcl1, Sdc2, Adad1, Strip2, Pcdhgc3, Tmt1a2, Stoml1, Dnajc17, Zbtb12, Xpo1, Nrdc, Rfx1,
Sgsh, Cdc26, Ntmt1, Cd83, Pcmt1, Zdhhc6, Cldn3, Robo4, Fbxl6, Intu, Fam216a, Tmem43, Fancg, Mfap3, Gm21738, Golga7, Trip10, Osbpl1a, Akap8l, Pdcd7, Ensa, Krt222, Nars2, Cfap44, Cep170b,
Kdm1a, Wasf2, Atp2c1, Phc3, Mrpl58, Acap3, Lef1, Xrn2, Tmem209, Khnyn, Pin1, Tfpt, Tyw3, Gm3086, Phax, Gga3, Rps10, Gm11175, Usf3, Tceanc2, Map2k2, Cdk2, Fitm2, Dyrk2, Higd1a,
Phpt1, Ubald2, Gm9776, Polb, Dmtf1, Glmp, Pgs1, Cybc1, Ndufa8, Syce1, Nup210, Cask, Dld, S100a3, Samm50, Ccnb1, Rplp2, Oasl2, Slc25a44, Frmd4a, Zbtb25, Pecam1, Srgn, Trim32, Cryz,
Fdxr, Pik3r3, Sgo2b, Kidins220, Prr23a1, Cd74, Gm2a, Loxl3, Eif3d, Otud6a, Gadd45a, Ift43, Tfb1m, Anks3, Dnttip2, AI854703, Pbxip1, Pds5b, Slc9a8, Tbc1d2, Ddc, H2-Eb2, Ttc39c, Pcsk6, Zfp865,
Zglp1, Tyro3, Abca4, Ewsr1, Or4x6, Steap2, Mcm3, Atg101, Ndufs4, Arnt, Tsfm, Zfp354a, Araf, Ramp2, Tent4a, Slc6a8, Gdpd1, Mtmr10, Themis2, Zbtb46, Tusc3, Kcng2, Taf4, Rspo1, Enkd1,
Nfkbib, Stk4, Mcts1, Spint2, Mknk2, Ccdc163, Afap1, Zfp444, Bcs1l, Pnpo, Cyp51, Mapk14, Adamts8, Set, Rbmxl2, Lgr4, Gm10699, Lzts1, Fam135b, S1pr1, Cttn, Grid2ip, Gins3, Nek4, Adtrp,
Zswim6, Cflar, Dpy19l2, Lrrc34, Txndc11, Gm2381, Atad1, Noxa1, Etfrf1, Ston1, Zfp606, Med13, Aco1, Ankle2, Pfn4, Cdh7, Tsc1, Pnmt, Rmnd5a, Iffo1, Bicd2, Fam217b, Phf13, Tada2b, Plekhd1,
Fam229a, Pdlim3, Degs1l, Usf1, AK157302, Gpatch3, Zcchc18, Gdpd4, Trpv2, Pten, Kifbp, Lrfn4, Hspb9, Pwwp2b, Rnf166, Slc2a9, Pcdhb4, Nup153, Jagn1, Rrm2, Gdf15, Ccdc6, Dus4l, Aspa, Rnf212,
Rbck1, Cdh23, Ccdc125, Cirbp, Ptpa, Snf8, Tcea2, Klhl8, Haus3, Msc, Pcdha4, Pgm2, Hbq1b, Pola2, Pank1, Utp3, Ccm2, Kdm5b, Nfia, Plcb4, Zbtb21, Tmem88, Sergef, Acly, Tmc4,
Cacybp, Cfap70, Ms4a13, Wdr5b, Skor2, Wdr20, Fbxo21, Mmachc, Anp32e, Pctp, P4ha1, Tmem126a, Atp6ap2, Cracr2b, Sfmbt1, Kash5, Znrd2, Ints10, Crybg2, Dars2, Wsb1, Cyp4f13, Atp6v1f, Zfp207, Hcrtr1,
Cnr2, Tmem63b, Ccpg1, Slc50a1, Hmgn1, Gm5113, Ate1, Tmem165, Zfp26, Ifnar2, Cmah, Rbm25, Apoc4, Tmem121b, Syt14, Prm2, Wdr25, Taf6l, Tex9, 4930503L19Rik, Zfp141, Dennd2b, Gm9903, Tomm70a, Tnnt1,
Map4k5, Tgtp2, Fus, Fxyd3, Coa5, Dgkd, Cldn4, Galnt1, Ppp1r9b, Zfp868, Nudt16, Neu1, Arhgap17, Mroh7, Ska1, Gm17617, Sdr39u1, Fam171a1, Mbip, Decr1, Smg8, Trim69, Gm11042, Tspan9, Ankrd9,
Ppp1r14a, Gm14443, Pter, Dstyk, Tars2, Adgrv1, Gid8, Arid3c, Atad2, Jmjd4, Lrfn5, Helz, Tagln3, Epo, Eva1c, Nsun7, Insyn2b, Adrb3, Zfp810, Nxph2, Ndufc2, Nsmce4a, Setd6, Smim13, Prr12,
Gpr137c, Klf17, Mtcl1, Canx, Get4, Dab1, Limd1, Bak1, Sgk3, Ror2, Abhd4, Cnot12, Chchd2, Tubgcp3, Mto1, Agap2, Tmem169, Ankrd10, Prkab2, Top1mt, Hgs, Gpatch1, Adgrl2, Aldh9a1, Scarf1,
Rusf1, Mrps31, Fndc3a, Pmaip1, Gjc1, Zfp454, Apob, Cttnbp2, Kat7, Rasal1, Tasor, Tm4sf5, Zyg11b, Ercc1, H2-DMb2, Itgb3, Immp2l, Sult6b1, Psd4, Mis18a, Bfsp2, Ccdc30, Oxct2a, Dnah7a, Efcab7,
Usp28, Rnf8, Selenom, Ppil4, Cry2, Sdr9c7, Birc2, Aar2, Fbxl12, Gpr153, Rps5, Rmc1, Usp40, Hadhb, Prxl2c, Hbq1a, Rab3ip, Vrk2, Marveld1, Qng1, 2610021A01Rik, Prdm11, Arhgef17, Tmem222, Ezh1,
Actg1, Myo6, Rab3il1, Ndufb7, Sall4, Hnrnpm, Kcnk6, E2f3, Nsmf, Tada1, Neil1, Igfbp7, Cldn19, Syn3, Fhod1, Ube4b, Cdca5, Pkd1l2, Nelfa, Tbl2, Ahsa1, Rap1b, Ppl, Tmc7, Prrg3,
Apmap, Smcr8, Nlrc4, Mesd, Myh13, Mbd3, Gsto2, Neil3, Plekha4, Neb, Gm5475, Sumo1, Ppcdc, Zmym5, Fars2, Zc3hc1, Thbs3, Arhgap35, Mast1, H2ac11, Itga7, Gart, Iqgap2, Mettl21a, Gramd4,
Birc6, Ythdc1, Focad, Lin52, Atp7a, Fbxo17, Prdm1, Kras, Cndp2, Cmip, Zmym1, Gfm2, Lamtor5, Iqsec1, Klhdc1, Cnn2, Fbxo46, Ppp1r10, Trpv4, Osmr, Ldlrad3, Ttyh3, Mdn1, Snap23, Psma3,
Mef2a, Rev1, Txlng, Med10, Hspa1a, Atp5pf, Rbmxl1, Uqcrh, Zcchc17, Gen1, Flywch1, Zfp518b, Tctn3, Nipsnap2, Gpd2, Oit3, Slc25a30, Thap3, Nsd1, Dennd4b, Appl1, Nemp1, Ap1g2, Bmp8a, Cfp,
Pip4k2c, Dcaf17, Zfp989, Ccar1, Ankrd26, Aire, Traf7, Ppp1r3e, Tsr1, Mex3a, Apbb2, Atpaf1, Rhno1, Sar1a, Zfp748, Gm10306, Ube2e3, Emc3, Ahsa2, Alcam, Nsun3, Ralgps2, Abca5, Fgf13, Rasa2,
Eif4ebp1, Fgfr3, Rtf2, Myl6, Fzr1, Nrip1, Sirt3, Marchf1, Clba1, Ptbp2, Hccs, Rfxank, Dguok, Kansl1, Pi4ka, Synpo, Akap13, Id2, Nt5m, Cplane1, Cdc5l, Tbpl1, Ttc21a, Crygb, Rpl22l1,
Usp10, Rpp21, Kdsr, Spesp1, Arhgef9, Klf7, Hsd17b12, Recql5, Ephb2, Cenpw, Syndig1l, Gnpat, Zfp940, Zfp292, Psme3, Mzt2, Dcaf13, Pcdha1, Sphk1, Tmc6, Ppp2r5c, Kalrn, Zfp933, H2ac23, Sqor,
Wapl, Kiaa0100, 2610008E11Rik, Crygn, Cds2, Phf1, Naa12, Dnajc18, Lgals8, Tnfrsf8, Sbf2, Macf1, Srrm3, Gpr19, Tmem53, Nphp4, Irak1, Ptpru, Rpl32, Vps41, Gpr158, Arhgap4, Dlg4, Ptpn13, Scly,
Slc2a3, Adgre1, Bckdhb, Pphln1, Prss48, Zbtb26, Src, Ric3, Gigyf1, Acp5, Pxk, Sf3b1, Mideas, Fgfr1op2, Zc3h11a, Mettl6, Fgf20, Psmb5, Ocel1, Gigyf2, Irf3, Lrpap1, Cyp39a1, Abca1, Ankrd68,
Zfp661, Stard7, Adam10, Tk2, Uba1y, Mtus1, Slc7a4, Alkal1, Asgr2, Plxnb1, Tmem161a, Mtnd1, Pdia6, Rnf39, Cep350, Aars1, Kcnh2, Sra1, Tbcd, Lrrc72, Hacl2, Smarcal1, Zbed4, Mnat1, Mfhas1,
Trpd52l3, Puf60, Cited2, Lxn, Sycp2l, Foxd2, Ergic3, Heatr1, Pknox2, Zbtb39, Pcsk1n, Eif3g, Gnptg, Sell, Lrrc45, Ano8, Zfp422, Gfus, H2-K1, Chtf18, C1qtnf5, Ankhd1, Eeig1, Cox7a2l, Lpar2,
Metap1d, Pgbd5, Tmem87a, Trim11, Tsen2, Nr1d1, Scmh1, Arhgap1, Nucleolin, Zdhhc21, Gad1, Tcerg1, Exd2, St6gal1, Snx15, Armc7, Hycc2, Isca1, Ptprs, Xpnpep3, Zfp637, Urah, Rps19, Pole3, Naa40,
Mbp, Pakap, Wdr6, Kctd5, Atf4, Atp6v1h, Sertad1, Grwd1, Spc25, Psmd12, Mrc2, Inhbb, Stau2, Herc1, Map2k7, Micos10, Rps23rg1, Tent5b, Grep1, Tbc1d8b, Cox4i1, Prss50, Plcd1, Fbf1, Peli1,
Surf4, Ywhag, M1ap, Hnrnpr, Syt2, Tcta, Slc27a4, Metap2, Ecsit, Txndc9, Fzd9, Pacrg, Trim56, Gtf2h1, Smagp, Tmem181a, Dis3l, Ttll5, Tm9sf3, Casp8ap2, Tmem216, Zfp459, Tcf7l2, Asap2, Brme1,
Rfng, Ears2, Naxe, Cyb5d2, Rell2, Slc46a3, Psmd7, Mcrs1, Sptlc1, Myo5a, Uchl3, Tnfrsf9, Glis3, Pdzk1, Slc6a15, Flacc1, Zdhhc14, Ehmt2, Ppp1r12b, Slc4a5, Tafa3, Gadd45b, Stxbp4, Txndc17, Marveld3,
Dennd2c, Tufm, Ccm2l, Tyw5, Mien1, Zfp597, Lamp2, Disp1, Ankrd2, T, Cep170, Pus7l, Pogz, 4930408O17Rik, Zfp960, Samd10, Arx, Zbed6, Sfmbt2, Retsat, Szt2, Ube2d2b, Atp6v0e, Nufip1, Cdkl2,
Gtpbp8, Phtf1, H2-M5, Trir, Vamp3, Prr15l, Skic8, Arih2, Bmerb1, Mettl3, Slc43a2, Prss41, Kat2b, Luzp1, Dctd, Prkag3, Cep19, Gm43552, Gm20458, Fignl1, Desi2, Morn5, Gclc, Tgm1, Sass6,
Il4i1, Plekhb2, Shisal1, Lrrc71, Nub1, Scaf8, Arhgap29, Siae, Fcgbp, Cep128, Kif22, Nos2, Slc1a4, Eci1, Sf3a3, Pik3r2, Fam133b, Vax2, Dusp2, Zfp946, Zc3h15, Zfp607a, Trak2, Tdrp, Gm12258,
Dyrk4, Oxr1, Caprin2, Txnl4a, Atrx, Nos3, Vmac, Zfpm1, Zfp239, Ccnt1, Fgd6, Phf14, Kat6b, Zfp703, Slc16a14, Skap2, Zfp990, Paox, Map3k5, Ankrd46, Polr3g, Nqo2, Gpat4, Spdl1, Rnf181,
Casp3, Usp21, Cbln2, Tgm3, Mfsd12, Dbi, Mdm4, Magea5, Rnd3, Esco1, Ntn3, Cdkn2aip, Tecpr1, Prrt4, Stk24, Gsdme, Yju2b, Stt3a, Usp48, Hus1b, Igll1, Btf3, Plpp7, Styx, Tex22,
Kcnt1, Trf, 4933427D06Rik, Rasl11b, Csrnp3, Mapre1, Hdgfl1, Trappc2b, Ppp2r3c, Il3ra, Celf6, Dnaja3, Tnfrsf19, Cwc25, Mroh1, Myo9a, Abcg4, Hmgb2, Ap4s1, Gan, Zfp707, Tsc22d2, Plcd3, Fbxl17, Trmt11,
Arhgef16, Niban2, Tmem108, Tipin, Slc25a53, Taf1c, Katnal1, Kantr, Fut8, Tpk1, Cd9, Mcm8, Eprs1, Syne2, Itgav, Zbtb11, Garin3, Ercc2, Epha2, Fancc, Rmdn1, Maip1, Arl8a, Bmp7, Hs3st4,
Itfg1, Gm20503, Gm7008, Akap8, Map3k9, Spa17, Chrm4, Mvk, Ascl4, Ppme1, Cbx5, Pomk, Rnf144b, Cacfd1, Zfand2a, Herpud1, Dffa, Ltbp4, Kank2, Cenpf, Rpl41, Tnfsfm13, Gtf3c6, Slc11a2, Zhx2,
Nckap5l, Znhit6, Slc35a1, Synj2bp, Rmi1, Zfp874b, Trp53i13, Ldhb, Cdyl2, Sema3d, Slc25a38, Dcaf7, Cnot4, Mycn, Tsen34, Eif2s3x, Jag1, Ddrgk1, Gm20422, Hapln2, Kdm4b, Mybpc2, Gm14569, Zfp619, Usp15,
Pink1, Klhl15, Stx11, Tubb4b, Pip5k1b, Fbxw7, Dgcr2, Rnf43, Msl2, Cdc23, Phlda1, Itpkc, Klhl36, Psen1, Atl3, Rnf7, Ccnd3, Lrsam1, Tulp3, Krt5, Dbn1, Sgce, Ap4m1, Nmd3, Ifrd1,
Ebpl, Cables2, Htr7, Calr, Tmed3, Cyth2, Cys1, Atp6v1e1, Slc25a34, Rpp40, Npy, Usp6nl, Mettl23, Cass4, Ptk2, Gclm, Them6, Lsr, Dkc1, Eya3, Yae1d1, Cnbd2, Igf2bp3, Btg1, Xpo6,
Pkd1, Trim16, Zkscan6, Nap1l4, Iftap, Slc25a1, Hopx, Otud1, Noc2l, Tmem54, Ap1s1, Gm5141, Slc13a4, Sdhaf4, Dlx6, Notch3, Nubp2, Dnmt3b, Gtf2b, Smim11, Sel1l, Dennd3, Zdhhc13, Slc38a9, Fbxo43,
Zfp326, Arl4d, Hmgn3, C1ql4, Socs2, Morf4l2, Lrig3, Tsr3, Zfp599, Hoxc13, Hddc3, Usp45, Egr3, Arhgap39, Rtl8b, Tacc3, Wnt9b, Wls, Arhgap11a, Vrtn, Prx, Tfap2e, Zfp36l2, Zfc3h1, Supt3,
Snx21, Entrep2, Agps, Sdf2l1, Ica1l, Syncrip, Btbd1, Armcx1, Pts, Erich5, Fgfr1, Gprin1, Alkbh6, Rfx3, Rngtt, Catsperg1, Stox1, Bmal1, Mansc4, Commd9, Cryzl1, Tmem203, Abcc4, Pid1, Rrp8,
Mau2, Setbp1, Sec31b, D5Ertd579e, Galnt13, Tdrd9, H2bc27, Commd1b, Ube2q1, Entr1, Pabpc1, Stard13, Bad, Kdelr3, Zcchc7, Fbxo25, Gnpda2, Ireb2, Hs6st3, Klhl6, Vps37b, Nudt3, Bambi, Thoc1, Smap1,
Tbx6, Zfp438, Chpf, Foxr1, Dus2, Selenoi, Rgs10, Phactr2, Apbb1, Selenof, Mboat1, Csnk1g3, Csgalnact1, Eno2, Chmp4b, Tmem126b, Bbof1, Egf, Rnf112, Slc1a1, Mars1, Clpb, Phyh, Gfod1, Supv3l1,
Rsrc2, Steap3, Atxn2l, Pde3b, Dusp15, Acbd7, Zscan2, Oprm1, Serhl, Abcc2, Mtf1, Cadm4, Cryl1, Nlrp4a, Ndfip2, Trmt1l, Gemin8, Rtf1, Zfp106, Cmklr1, Strn3, Ccng1, Mospd2, Abcf2, Psen2,
St8sia3, Rabac1, Gpx6, Magea9, Zfp69, Dpysl4, Mpp2, Rpf2, Zcchc3, Irf2bp2, Taf12, Terf1, Cpsf1, Magt1, Tspyl5, Figla, Elmo2, Ccni, Trp53rkb, Ttc3, Ift122, Zfp706, Piga, Pde4c, Ccnyl1,
Prss36, Usp27x, Wwc1, Camk1, Lins1, Xkr6, Pdpk1, Tmem260, Pskh1, Ssb, Rhoq, Gap43, Serinc5, Apba1, Hsp90b1, Zfp712, Tmod2, Smc1a, Rtcb, Ldhc, Gas7, H2ac18, Angpt2, Rasal2, Thoc2l,
Pfdn4, Stx12, Hnrnpa2b1, Cramp1, Zmat5, Inip, Bri3, Asrgl1, Cplx1, Dnajb11, Riox2, Bacc1, Exosc4, Lbx1, Tor1aip1, Gabarap, Gucd1, Mosmo, Rhpn2, Rad52, Prr5l, Adck5, Ipo7, Slc4a11, Kcnab2,
Lhfpl6, Zfp759, Tafa4, Wdfy3, Prkcd, Snrpa, Apip, G3bp1, N4bp2, Abtb2, Naa25, Aarsd1, Amotl2, Ptp4a1, Anapc2, Zfp879, Adcy1, Wdhd1, Gm14401, Kbtbd4, Epb41l3, Hp1bp3, Bcl7b, Slc24a3, Gjb3,
Zbtb37, Cdk5rap3, Sf1, Dthd1, Lcp1, Fbxo39, Chek2, Rasl12, Irgm1, Gemin7, Sack1f, Atp5po, F8, Mypn, Gm16253, C1qbp, Ammecr1l, Polr1d, Pcdha10, Ero1b, Tnfsf13, Pacrgl, Vcan, Klhl2, Ttc22,
Plxna4, Esrp2, Crxos, Mei4, Iws1, Ess2, Sec22a, Med22, Prickle3, Exosc1, Sh2d7, Pals2, Bmpr1b, Etv6, Rab10, Fam169b, Mapk8ip3, Myo1h, Ndufb3, Gpr27, Mmrn1, Epb41l2, Upf2, H1f5, Unc119b,
Sh3gl1, Surf2, Fam131c, Tsks, Trit1, Ksr2, Cdan1, Zfp609, Cntnap2, Psmc1, Trim37, Nt5c3, Atg5, Nkx2-1, Fkbp14, Ptbp3, Tmcc2, Mtx1, Pdgfc, Kcnh6, Selenok, Taz, Slc9a9, H2bc21, Dgki,
Snx11, Podxl2, Sugct, Glp1r, Deptor, Cd99l2, Grb7, Nrxn3, Cacng5, Galnt17, Ilf3, Per2, Atp6v0c, Acbd5, Apom, Ism2, Tle1, Ankdd1b, Glul, Kat6a, Pnkp, Mphosph6, Snrpg, Cript, Shmt2,
Ubxn1, H2-DMa, Bag6, Manba, Slc25a17, Nifk, Prmt3, Prkar2b, Arl6, Eef1akmt2, Fryl, Unc13d, Repin1, Pitpnm2, Rab23, Cbfa2t2, Cd6, Slc1a7, Cgas, Cd180, Tecr, Zfp35, Zfp524, Slc35d1, Pef1,
Cbs, Prkra, Fam220a, Zfp612, Nxt1, Ccdc69, Fmn1, Ttll10, Pla2g4b, Tstd3, Agpat4, Iqcc, Psme4, Asb1, Nadk, Zfp746, Fa2h, Zik1, Sash3, Sh3kbp1, Inka2, Cdca4, Atp13a2, Inppl1, Pcp4l1,
Ca8, Dcaf10, Cnih2, Rps13, Cabp1, Dcaf12, Gripap1, Slc6a16, Ica1, Marchf8, Prss42, Dr1, Zpr1, Gosr2, Letmd1, Irf2, Trappc3, Gpx4, Spsb2, Slc39a1, Riok2, Slc18a1, Khdrbs2, Btbd19, Ipo11,
Tspyl1, Gm10762, Add1, Gpatch11, Utp18, Ube2v1, Hspa12a, Bag2, Zmynd15, Usp18, Rpa1, Apcdd1, Ablim1, Prss45, Mindy2, Zmym4, Tas1r1, Haus6, Gchfr, Bmp1, Micos13, Sirpa, Blm, Zkscan3, Tkfc,
Lama5, Dok3, Pfn2, Sp1, Arid1b, Os9, Plxna3, Shank3, S100a14, Trp53inp1, Dnah14, Tatdn1, Aup1, Ark2n, Rab6a, Sem1, Isyna1, Syngr4, Abraxas2, Jak1, Zfp629, Wdfy4, Clspn, Fam114a1, Prodh
